Disease: Leber plus disease
Species: Xenopus tropicalis
Database: Alliance of Genome Resources disease annotations
Description: A syndrome characterized by Leber's hereditary optic neuropathy in combination with other serious systemic or neurological abnormalities.
Identifier: DOID:0111754
Synonyms: LHON plus disease
Parent terms: is a syndrome; is a Leber hereditary optic neuropathy
Child terms with annotated genes: Leber hereditary optic neuropathy with demyelinating disease of CNS (2)
Evidence codes: IEA electronic annotation

Associated genes (1):
- prickle3 (prickle homolog 3): implicated via orthology, IEA based on Prickle3 (Mmu)

Further genes annotated to more specific terms (2):
mecr, XB5816429
